Organism: Homo sapiens
Source: ChEA3 tissue library, osteoblast
Content: genes co-expressed with the factor in samples of this tissue

Co-expressed genes (300):
TTLL12, RBM10, NOC2L, AP2A2, PACSIN2, DNAJC11, DNAJA3, PPAN, PRCC, PHF23, HDHD5, TMEM164, ZC3H18, NUDCD3, HM13, FXR2, ALG3, TBC1D10B, SGTA, GPRIN1, SIGMAR1, RELA, RAB35, ARF1, RBM14,
PIAS4, ZNF653, ALKBH2, UBE2I, BRPF1, EPB41L3, FOXP4, TMEM177, NCLN, ASCC2, SPDYE3, CANT1, TMEM201, PTDSS1, RBM4, SLC35F2, TWF2, PRPF4, PES1, CSK, TUT1, CMTM7, FARSA, INTS5, GRWD1,
DBNL, STIP1, DHX37, B4GALT3, OTUD5, SRM, NAT10, GMEB2, CSNK2A1, DAXX, CCDC86, TMEM222, KHSRP, NAGS, VARS1, TRIB1, HPDL, KLHL25, PHRF1, RCC2, ALKBH4, EIF3B, PTPRN, U2AF2, IPO4,
BOP1, SCAF1, PDCD11, MEPCE, NELFB, GRB2, GSK3A, KLF16, EIF5A, HNRNPUL1, RAB1B, CHST10, AL513523.1, AL513523.2, MDH2, RNF40, DNAJC5, MYBBP1A, PFKP, RAVER1, SPINDOC, TMEM39B, ARHGDIA, SLC19A1, NUP62,
STRN4, GALNT14, SURF4, CLUH, IMP4, NMT1, MAGED4, SAMD1, PLAUR, RAD23A, SZRD1, PARS2, RFT1, ALDOA, PHC2, ZNF777, AP2M1, JPT2, CHTF8, CD2BP2, TAGLN2, SF3B2, SSBP3, RHOG, DCPS,
DNAAF5, FLRT1, ZNF710, PCBP1, NT5DC2, DDX54, ARPC1A, ATF4, LMAN2, MLF2, POLDIP3, MARK2, NOP14, CARMIL2, PRKCSH, MFSD2A, SRP68, EIF4H, ERF, AP1B1, PLAGL2, EEF2KMT, SEC23B, PANK4, SLC35B2,
SLC35A4, CDPF1, VPS37B, TBL2, SLC43A3, GDI1, EPHB2, ELK3, SLC45A3, UBE2M, FKBP1A, YIF1A, CAMK2A, LMF2, TOP3A, ARSI, RHOQP1, TOX2, USP10, SHB, SH2B3, COTL1, RPL7L1, SSR2, RFX1,
WDR25, ATAD3A, WDR4, HIVEP3, BCAR1, ARMC6, RP11-343C2.11, SCAMP2, RNF4, SP6, NOLC1, PSMC1P1, NOTUM, R3HDM4, TOP1, PPP6R1, PPP5C, UBE2O, G6PC3, CMIP, RP11-163O19.8, HGH1, ALG1, CDC37, SYMPK,
RTN4RL2, ENO1, NGF, GTF2F1, CSRNP1, SNRPA, FASTKD4, IFRD2, MED22, RPTOR, FNTB, DIRAS3, UBL4A, RANBP3, GALE, CHMP1A, POLRMT, PTPN9, SH3GL1, REEP4, ZBTB45, CPTP, TTC4, SLC39A1, PRKAR1B,
BAG6, TTI1, PPIB, SDC1, NCOA5, ZBTB17, CCDC137, AGFG2, DTL, ZBTB9, MRGPRX3, PYCR3, VPS4A, MED16, NOB1, TRIM28, PSMF1, PRPF6, APEX2, RAB5C, TFE3, SF3B4, LONP1, ADORA2B, FURIN,
SORD2P, SIRT6, TUBGCP2, CNOT9, MAP7D1, USP11, TRPC4AP, LPCAT1, TNFRSF10A, KCTD5, KCNG1, TAF6, ZNF282, RP11-234B24.6, PGAM5, PPP2R1A, CLN6, THAP4, ACD, MED15, CCT3, RIC8A, PRPF19, DMAC2, PTBP1,
ARPIN-AP3S2, HPS6, ALAS1, IFNWP19, ZMYND8, NME1-NME2, ATP5MF-PTCD1, FAM86EP, HIRA, C8orf33, CDK16, ZNF598, CABLES2, ETV2, YIPF2, PRXL2B, COX10, PAQR4, BYSL, PDAP1, GEMIN4, NRSN2, CFL1, CCNE1, VDAC1

Transcription factor: MYC (MYC proto-oncogene, bHLH transcription factor)
